DNAI7 (Homo sapiens): relations recorded in curated interaction databases

DNAI7 interacts with ABI2 (IntAct/BioGRID) [PMID 32296183]; BARD1 (BioGRID) [PMID 22990118]; HADHA (IntAct/BioGRID) [PMID 30021884]; ITSN1 (IntAct) [PMID 35914814]; LRIF1 (IntAct/BioGRID) [PMID 28514442]; MYO9A (IntAct/BioGRID) [PMID 28514442]; NME7 (IntAct/BioGRID) [PMID 32296183]; PPP1CA (IntAct/BioGRID) [PMID 19389623]; RUNDC1 (IntAct/BioGRID) [PMID 28514442].